GO term: nuclear membrane reassembly
Species: Mus musculus
Database: Gene Ontology annotations
Description: The reformation of the nuclear membranes following their breakdown in the context of a normal process.
Identifier: GO:0031468
Parent terms: is a membrane assembly; is a nuclear membrane organization
Child terms with annotated genes: mitotic nuclear membrane reassembly (5)
Aspect: biological process
Evidence codes: IBA biological aspect of ancestor; IEA electronic annotation; ISO sequence orthology; ISS sequence or structural similarity; NAS non-traceable author statement

Genes annotated directly (16):
- Ankle2 (ankyrin repeat and LEM domain containing 2): involved in, IEA
- Chmp1a (charged multivesicular body protein 1A): involved in, IEA; ISO
- Chmp1b (charged multivesicular body protein 1B): involved in, IEA; ISO
- Chmp2a (charged multivesicular body protein 2A): involved in, ISS; IEA; ISO
- Chmp2b (charged multivesicular body protein 2B): involved in, IEA; ISO
- Chmp3 (charged multivesicular body protein 3): involved in, IEA
- Chmp4b (charged multivesicular body protein 4B): involved in, ISS; IBA
- Chmp4c (charged multivesicular body protein 4C): involved in, IBA; IEA; ISO
- Chmp5 (charged multivesicular body protein 5): involved in, IBA; IEA; ISO
- Chmp6 (charged multivesicular body protein 6): involved in, IBA; IEA; ISO
- Chmp7 (charged multivesicular body protein 7): involved in, ISS; IBA; IEA; ISO
- Lemd2 (LEM domain containing 2): involved in, IBA
- Lemd3 (LEM domain containing 3): involved in, IBA
- Spast (spastin): involved in, ISS; ISO
- Vps4a (vacuolar protein sorting 4A): involved in, NAS PMID:26040713
- Vps4b (vacuolar protein sorting 4B): involved in, NAS PMID:26040713

Complexes and other annotated entities (1):
- VPS4A/B complex: involved in, NAS PMID:26040713

Further genes annotated to more specific terms (4):
- Banf1 (BAF nuclear assembly factor 1)
- Brox (BRO1 domain and CAAX motif containing)
- Reep3 (receptor accessory protein 3)
- Reep4 (receptor accessory protein 4)
